microRNA set: GCUGCCA
Species: Gallus gallus
Database: miEAA, miRBase Seed family mature

microRNAs (2):
- gga-miR-6586-5p
- gga-miR-1772-5p
